GO term: carbohydrate biosynthetic process
Species: Canis lupus familiaris
Database: Gene Ontology annotations
Description: The chemical reactions and pathways resulting in the formation of carbohydrates, any of a group of organic compounds based of the general formula Cx(H2O)y.
Identifier: GO:0016051
Synonyms: anabolic carbohydrate metabolic process; anabolic carbohydrate metabolism; carbohydrate anabolism; carbohydrate biosynthesis; carbohydrate formation; carbohydrate synthesis
Parent terms: is a carbohydrate metabolic process; is a biosynthetic process
Child terms with annotated genes: polysaccharide biosynthetic process (18); oligosaccharide biosynthetic process (9); alditol biosynthetic process (1); monosaccharide biosynthetic process (24)
Aspect: biological process
Evidence codes: IEA electronic annotation

Genes annotated directly: involved in, IEA (7):
- CHST8 (carbohydrate sulfotransferase 8)
- CHST13 (carbohydrate sulfotransferase 13)
- NANS (N-acetylneuraminate synthase)
- CHST10 (carbohydrate sulfotransferase 10)
- CHST11 (carbohydrate sulfotransferase 11)
- CHST9 (carbohydrate sulfotransferase 9)
- CHST12 (carbohydrate sulfotransferase 12)

Further genes annotated to more specific terms (49):
PGAM1, GYS2, LALBA, SORD, ST6GALNAC1, PGM2, EXT1, MPDU1, GYG1, G6PD, G6PC2, GPI, PGK2, PCK2, GYS1, CRY1, GYG2, CRTC2, FUT9, PPARGC1A, GBE1, FBP1, HAS1, G6PC1, B3GALNT1,
PC, ST3GAL4, GULO, MGAT2, A0A8I3MNX6, RGN, EPM2A, HAS3, PPP1R3C, TPI1, GOT1, NR1D1, ACADM, SLC25A11, UGP2, GAPDH, NHLRC1, FBP2, G6PC3, PGP, HAS2, AGL, PGK1, PCK1
